Organism: Drosophila melanogaster
Source: Alliance of Genome Resources disease annotations
Evidence codes: IEA electronic annotation

Associated genes (1):
- Akt (Akt kinase): implicated via orthology, IEA based on AKT2 (Hsa)

Disease: hypoinsulinemic hypoglycemia with hemihypertrophy
An inherited metabolic disorder characterized by neonatal macrosomia, asymmetrical overgrowth, and recurrent, severe hypoinsulinemic hypoglycemia in infancy that has material basis in heterozygous activating mutation in the AKT2 gene on chromosome 19q13.2.
Identifier: DOID:0112263
Synonyms: HIHGHH; hypoinsulinemic hypoglycemia and body hemihypertrophy; HYPOINSULINEMIC HYPOGLYCEMIA AND HEMIHYPERTROPHY
Parent terms: is a autosomal dominant disease; is a Facial Hemihypertrophy; is a hypoglycemia
